GO term: peptidyl-threonine phosphorylation
Species: Xenopus tropicalis
Database: Gene Ontology annotations
Description: The phosphorylation of peptidyl-threonine to form peptidyl-O-phospho-L-threonine.
Identifier: GO:0018107
Parent terms: is a protein phosphorylation
Aspect: biological process
Evidence codes: ISS sequence or structural similarity

Genes annotated directly (1):
- nlk.2 (nemo-like kinase, gene 2): acts upstream of or within, ISS
